Organism: Rattus norvegicus
Source: Alliance of Genome Resources disease annotations
Evidence codes: IEA electronic annotation

Associated genes (1):
- Ccdc50 (coiled-coil domain containing 50): implicated via orthology, IEA based on CCDC50 (Hsa)

Disease: autosomal dominant nonsyndromic deafness 44
An autosomal dominant nonsyndromic deafness that is characterized postlingual onset with low to mild frequency progressive hearing loss and has material basis in mutation in the CCDC50 gene on chromosome 3q28.
Identifier: DOID:0110569
Synonyms: autosomal dominant deafness 44; AUTOSOMAL DOMINANT NONSYNDROMIC HEARING LOSS 44; CCDC50-RELATED CONDITION; DFNA44
Parent terms: is a autosomal dominant nonsyndromic deafness
